# Brain

Organism: Mus musculus
Source: miEAA, Published expressed tissue precursor

microRNAs (234):
mmu-mir-450b, mmu-mir-504, mmu-mir-669c, mmu-mir-300, mmu-mir-29b-1, mmu-mir-135b, mmu-mir-3099, mmu-mir-700, mmu-mir-152, mmu-mir-879, mmu-mir-423, mmu-mir-34c, mmu-mir-665, mmu-mir-344d-3, mmu-mir-29a, mmu-mir-7b, mmu-mir-5099, mmu-mir-3059, mmu-mir-6540, mmu-mir-744, mmu-mir-130a, mmu-mir-16-2, mmu-mir-499, mmu-mir-98, mmu-mir-145a,
mmu-mir-153, mmu-mir-344f, mmu-mir-200b, mmu-mir-181c, mmu-mir-7a-2, mmu-mir-483, mmu-mir-672, mmu-mir-218-1, mmu-mir-505, mmu-mir-154, mmu-mir-325, mmu-mir-32, mmu-mir-193b, mmu-mir-1251, mmu-mir-758, mmu-mir-130b, mmu-mir-676, mmu-mir-1947, mmu-mir-23b, mmu-mir-361, mmu-mir-702, mmu-mir-551b, mmu-mir-99a, mmu-mir-7052, mmu-let-7c-1,
mmu-mir-26a-2, mmu-mir-200a, mmu-let-7a-1, mmu-mir-103-1, mmu-mir-144, mmu-mir-582, mmu-mir-344c, mmu-mir-375, mmu-mir-200c, mmu-mir-135a-2, mmu-mir-487b, mmu-mir-31, mmu-mir-764, mmu-mir-708, mmu-mir-488, mmu-mir-208a, mmu-mir-540, mmu-mir-28a, mmu-mir-186, mmu-mir-379, mmu-mir-188, mmu-mir-320, mmu-mir-7046, mmu-mir-30c-1, mmu-mir-6896,
mmu-mir-341, mmu-mir-211, mmu-mir-183, mmu-mir-491, mmu-mir-3547, mmu-mir-296, mmu-mir-501, mmu-mir-6971, mmu-mir-412, mmu-mir-187, mmu-mir-190a, mmu-mir-7015, mmu-mir-493, mmu-mir-679, mmu-mir-382, mmu-mir-3085, mmu-mir-449a, mmu-mir-10b, mmu-mir-381, mmu-mir-7047, mmu-mir-192, mmu-mir-6236, mmu-mir-874, mmu-mir-351, mmu-mir-96,
mmu-mir-8103, mmu-mir-212, mmu-mir-574, mmu-mir-7224, mmu-mir-384, mmu-mir-342, mmu-mir-146b, mmu-mir-500, mmu-mir-23a, mmu-mir-1983, mmu-mir-3475, mmu-mir-666, mmu-mir-3093, mmu-mir-376c, mmu-mir-33, mmu-mir-876, mmu-mir-34b, mmu-mir-217, mmu-mir-322, mmu-mir-335, mmu-mir-150, mmu-mir-344b, mmu-mir-5129, mmu-mir-541, mmu-mir-222,
mmu-mir-7a-1, mmu-let-7g, mmu-mir-103-2, mmu-mir-139, mmu-mir-877, mmu-mir-92a-2, mmu-mir-181d, mmu-mir-204, mmu-mir-449c, mmu-mir-146a, mmu-mir-673, mmu-mir-181a-2, mmu-let-7f-2, mmu-mir-1981, mmu-mir-298, mmu-mir-598, mmu-mir-7688, mmu-mir-455, mmu-mir-7235, mmu-mir-543, mmu-mir-203, mmu-mir-99b, mmu-mir-3083, mmu-mir-132, mmu-mir-6988,
mmu-mir-484, mmu-mir-182, mmu-mir-6944, mmu-mir-141, mmu-mir-7226, mmu-mir-872, mmu-mir-1943, mmu-mir-6985, mmu-mir-106b, mmu-mir-34a, mmu-mir-467e, mmu-mir-125b-2, mmu-mir-1912, mmu-mir-7236, mmu-mir-376b, mmu-mir-667, mmu-mir-148b, mmu-mir-221, mmu-mir-218-2, mmu-mir-148a, mmu-mir-370, mmu-mir-328, mmu-mir-149, mmu-mir-3086, mmu-mir-184,
mmu-mir-143, mmu-mir-7008, mmu-mir-7689, mmu-mir-193a, mmu-mir-181a-1, mmu-mir-16-1, mmu-mir-301a, mmu-mir-10a, mmu-mir-92b, mmu-mir-101b, mmu-mir-210, mmu-mir-1264, mmu-mir-542, mmu-mir-26b, mmu-mir-340, mmu-mir-194-2, mmu-mir-1224, mmu-mir-326, mmu-mir-185, mmu-mir-27a, mmu-mir-9-3, mmu-mir-15a, mmu-mir-490, mmu-let-7a-2, mmu-mir-544,
mmu-mir-345, mmu-mir-362, mmu-mir-421, mmu-mir-194-1, mmu-mir-467c, mmu-mir-339, mmu-mir-301b, mmu-mir-151, mmu-mir-674, mmu-mir-1298, mmu-mir-30b, mmu-mir-496a, mmu-mir-668, mmu-mir-383, mmu-mir-15b, mmu-mir-369, mmu-mir-411, mmu-mir-128-1, mmu-mir-195a, mmu-mir-448, mmu-mir-128-2, mmu-mir-199b, mmu-mir-323, mmu-mir-532, mmu-mir-346,
mmu-mir-350, mmu-mir-495, mmu-mir-693, mmu-mir-107, mmu-mir-30a, mmu-mir-1198, mmu-mir-652, mmu-mir-329, mmu-mir-6769b
